# pelvic girdle muscle

Organism: Mus musculus
Source: Alliance of Genome Resources curated wild-type expression
Aspect: anatomical structure

Genes expressed here (6):
- Nxpe2 (neurexophilin and PC-esterase domain family, member 2): (TS23, RNA in situ) PMID:21267068
- Ar (androgen receptor): (TS22, RNA in situ) PMID:9533962
- Fgfr4 (fibroblast growth factor receptor 4): (TS22, RNA in situ) PMID:1723680
- Dpyd (dihydropyrimidine dehydrogenase): (TS23, RNA in situ) PMID:21267068
- Pygm (muscle glycogen phosphorylase): (TS23, RNA in situ) PMID:21267068
- Flnc (filamin C, gamma): (TS22, RNA in situ) PMID:10679933

Further genes annotated to more specific terms (13):
- Musk (muscle, skeletal, receptor tyrosine kinase)
- Myh7 (myosin, heavy polypeptide 7, cardiac muscle, beta)
- Ca9 (carbonic anhydrase 9)
- Mettl21c (methyltransferase 21C, AARS1 lysine)
- Myh7b (myosin, heavy chain 7B, cardiac muscle, beta)
- Myl4 (myosin, light polypeptide 4)
- Syp (synaptophysin)
- Mymx (myomixer, myoblast fusion factor)
- Chrng (cholinergic receptor, nicotinic, gamma polypeptide)
- Myl3 (myosin, light polypeptide 3)
- Pitx2 (paired-like homeodomain transcription factor 2)
- Tmem14c (transmembrane protein 14C)
- Igf1r (insulin-like growth factor I receptor)

Identifier: EMAPA:18185
Parent terms: is a skeletal muscle; part of pelvic girdle musculature
Child terms with annotated genes: gluteal muscle (12); psoas muscle (4)
